brahma complex (GO:0035060)
Mus musculus, miEAA, GO Annotations indirect mature

microRNAs (29):
mmu-miR-541-5p, mmu-miR-690, mmu-miR-466l-5p, mmu-miR-129-5p, mmu-miR-9-5p, mmu-miR-1198-5p, mmu-miR-466i-5p, mmu-miR-1187, mmu-miR-30e-5p, mmu-miR-466a-5p, mmu-miR-124-3p, mmu-miR-136-5p, mmu-miR-466k, mmu-miR-223-3p, mmu-miR-34a-5p, mmu-miR-7b-5p, mmu-miR-466p-5p, mmu-miR-1a-3p, mmu-miR-466d-5p, mmu-miR-340-5p, mmu-miR-758-3p, mmu-miR-511-3p, mmu-miR-122-5p, mmu-miR-546, mmu-miR-142a-3p,
mmu-miR-346-5p, mmu-miR-19b-3p, mmu-miR-206-3p, mmu-miR-466e-5p
